Mammary-endothelial Cell Of Lymphatic Vessel
Homo sapiens, Enrichr library Tabula Sapiens

Set type: marker genes of a cell type
Resource: https://tabula-sapiens-portal.ds.czbiohub.org/

Genes (100):
- RPL26 (ribosomal protein L26)
- IFITM3 (interferon induced transmembrane protein 3)
- RACK1 (receptor for activated C kinase 1)
- RPL19 (ribosomal protein L19)
- S100A11 (S100 calcium binding protein A11)
- RPLP1 (ribosomal protein lateral stalk subunit P1)
- TFPI (tissue factor pathway inhibitor)
- RPS3 (ribosomal protein S3)
- CCL21 (C-C motif chemokine ligand 21)
- YBX3 (Y-box binding protein 3)
- RPL12 (ribosomal protein L12)
- RPS13 (ribosomal protein S13)
- RPL15 (ribosomal protein L15)
- CLDN5 (claudin 5)
- FAU (FAU ubiquitin like and ribosomal protein S30 fusion)
- CD59 (CD59 molecule (CD59 blood group))
- MMRN1 (multimerin 1)
- RPS15A (ribosomal protein S15a)
- MT-CO3 (mitochondrially encoded cytochrome c oxidase III)
- RPL14 (ribosomal protein L14)
- RPL32 (ribosomal protein L32)
- RPL39 (ribosomal protein L39)
- RPS9 (ribosomal protein S9)
- RPL34 (ribosomal protein L34)
- HSP90AB1 (heat shock protein 90 alpha family class B member 1)
- RPLP2 (ribosomal protein lateral stalk subunit P2)
- RPL30 (ribosomal protein L30)
- TIMP1 (TIMP metallopeptidase inhibitor 1)
- RPS14 (ribosomal protein S14)
- RPS11 (ribosomal protein S11)
- RPL29 (ribosomal protein L29)
- PPFIBP1 (PPFIB scaffold protein 1)
- SOD2 (superoxide dismutase 2)
- RGS16 (regulator of G protein signaling 16)
- RPS8 (ribosomal protein S8)
- MT-CYB (mitochondrially encoded cytochrome b)
- MT-CO2 (mitochondrially encoded cytochrome c oxidase II)
- RPL35A (ribosomal protein L35a)
- RPL28 (ribosomal protein L28)
- MT-ND4 (mitochondrially encoded NADH dehydrogenase 4)
- RPS27 (ribosomal protein S27)
- TXNIP (thioredoxin interacting protein)
- FTH1 (ferritin heavy chain 1)
- MT-ND2 (mitochondrially encoded NADH dehydrogenase 2)
- RPL21 (ribosomal protein L21)
- RPL11 (ribosomal protein L11)
- RPL18A (ribosomal protein L18a)
- RPL18 (ribosomal protein L18)
- PTMA (prothymosin alpha)
- RPS2 (ribosomal protein S2)
- TM4SF1 (transmembrane 4 L six family member 1)
- RPL8 (ribosomal protein L8)
- MT-CO1 (mitochondrially encoded cytochrome c oxidase I)
- MT-ATP6 (mitochondrially encoded ATP synthase 6)
- RPS3A (ribosomal protein S3A)
- TPT1 (tumor protein, translationally-controlled 1)
- RPS19 (ribosomal protein S19)
- RPS24 (ribosomal protein S24)
- FTL (ferritin light chain)
- S100A6 (S100 calcium binding protein A6)
- RPS23 (ribosomal protein S23)
- RPS4X (ribosomal protein S4 X-linked)
- RPS6 (ribosomal protein S6)
- HLA-C (major histocompatibility complex, class I, C)
- IGFBP7 (insulin like growth factor binding protein 7)
- MT-ND3 (mitochondrially encoded NADH dehydrogenase 3)
- VIM (vimentin)
- RPL7A (ribosomal protein L7a)
- RPL36 (ribosomal protein L36)
- AKAP12 (A-kinase anchoring protein 12)
- RPS16 (ribosomal protein S16)
- S100A10 (S100 calcium binding protein A10)
- RPL37A (ribosomal protein L37a)
- RPL41 (ribosomal protein L41)
- HLA-A (major histocompatibility complex, class I, A)
- HLA-E (major histocompatibility complex, class I, E)
- RPL5 (ribosomal protein L5)
- NACA (nascent polypeptide associated complex subunit alpha)
- HLA-B (major histocompatibility complex, class I, B)
- IFITM2 (interferon induced transmembrane protein 2)
- B2M (beta-2-microglobulin)
- TMSB10 (thymosin beta 10)
- RPL3 (ribosomal protein L3)
- DEPP1 (DEPP autophagy regulator 1)
- RPS18 (ribosomal protein S18)
- RPL9 (ribosomal protein L9)
- RPL37 (ribosomal protein L37)
- RPS27A (ribosomal protein S27a)
- RPS28 (ribosomal protein S28)
- RPS15 (ribosomal protein S15)
- ANGPT2 (angiopoietin 2)
- EIF1 (eukaryotic translation initiation factor 1)
- RPL6 (ribosomal protein L6)
- NFKBIA (NFKB inhibitor alpha)
- RPL13A (ribosomal protein L13a)
- RPS7 (ribosomal protein S7)
- CD63 (CD63 molecule)
- GAPDH (glyceraldehyde-3-phosphate dehydrogenase)
- EEF1A1 (eukaryotic translation elongation factor 1 alpha 1)
- HSP90AA1 (heat shock protein 90 alpha family class A member 1)
